# combined oxidative phosphorylation deficiency 13

Organism: Homo sapiens
Source: Rat Genome Database disease ontology annotations
Evidence codes: IAGP association of genotype and phenotype

A combined oxidative phosphorylation deficiency characterized by development of severe neurological impairment in the first months of life that has material basis in homozygous or compound heterozygous mutation in the PNPT1 gene on chromosome 2p16.1.

Genes annotated directly (1):
- PNPT1 (polyribonucleotide nucleotidyltransferase 1): IAGP from ClinVar; IAGP from OMIM; IAGP from ClinVar PMID:17576681; 3 more

Identifier: DOID:0111467
Synonyms: COMBINED OXIDATIVE PHOSPHORYLATION DEFECT TYPE 13; COXPD13
Parent terms: is a autosomal recessive disease; is a combined oxidative phosphorylation deficiency
